# MYF5 (myogenic factor 5)

Organism: Homo sapiens
Source: ChEA3 tissue library, cervix
Content: genes co-expressed with the factor in samples of this tissue

Co-expressed genes (300):
BRWD1P1, OR7E83P, RP11-1315F8.2, RP11-366M4.12, RP11-414H17.2, ZACNP1, AC098614.3, RP11-583F24.4, SPACA1, AC005307.3, RP11-542E6.3, AC005040.3, CICP2, AE000660.4, TRBV21-1, RP11-535I24.2, RP11-44F21.4, MTND5P18, OR52E5, MED28P4, RP11-489C13.1, GAB4, CTD-2535P7.1, LRRC3C, DYNLT3P1,
RP11-339A11.1, RP5-836E8.1, GTF2IP2, PNLIPRP2, HMGB1P30, RP11-455J15.1, PRPF38AP2, AC255093.1, RP11-207F8.1, CYP4F44P, CLUHP6, RP1-177A13.1, KRTAP11-1, LRRC72, GAPDHP48, DUX4L18, AC004870.5, RP11-281P11.1, SOX5P1, XAGE3, SSU72P1, AC073850.6, KNOP1P1, AL022237.3, OOSP2,
FGF4, TIMM8BP2, SETP11, RP11-300I6.5, RP1-305B16.3, PES1P1, RHO, GNAI2P1, RTP5, RP1-169I5.4, CDC14C, DPRX, CTC-507E12.1, ALOX15P2, RP1-102E24.9, RP1-90J4.3, GSTM2P1, ME2P1, ST13P2, NRAP, RP5-837I24.5, TAS2R38, RP11-395C17.1, KRT38, TPRX2,
MTND6P5, PIRT, SLC25A38P1, RP11-967K21.2, RP11-349G13.2, BNIP3P24, RP5-1100H13.3, EIF4A1P6, RP3-412A9.15, RPL36AP53, RPL5P15, RP11-159H10.1, RPL24P7, AHSP, NDUFB4P12, RPL36P16, RP11-1E1.2, CROCCP1, RP11-744D14.1, RCN1P1, FMR1NB, AC068137.13, CTD-2666L21.3, MTCYBP7, CTD-2269E23.2,
RP11-159H20.3, RPS26P2, PIGUP1, VIM2P, SALL4P1, GMCL2, AC092642.1, ELSPBP1, CACNG3, MTND5P30, RP11-655B23.1, CTC-554D6.1, GARIN6, TOMM22P5, RPL23AP78, SAP18P3, RP11-1042B17.1, SLC6A19, CD24P2, TRIM50, AC009517.2, DPP3P2, HTR3C, TUBB8P3, FRG2EP,
RTP1, RP11-123C5.5, RP11-54C4.2, RP11-544A12.5, RPL36AP39, RP11-215D10.1, KRT18P3, PABPC1P2, HMGB1P44, SCGB1C1, DCAF8L1, SHC1P1, HNRNPA3P8, RHOT1P3, KRT89P, RP13-977J11.5, VDAC1P6, SLC25A31, PRELID3BP10, RP1-4G17.5, NHP2P2, AC132008.1, AP000619.6, RP11-174O3.1, XTBD1P1,
RP1-138B7.6, AC016700.4, UBL4B, C4orf51, RPSAP26, RP11-350E12.5, RPL36P4, CTD-2158P22.4, ACTG1P12, GSTA3, RP11-419C19.1, RPL18AP15, SETP1, KRT18P42, NHERF4, RP11-152F13.10, CCDC169-SOHLH2, RP11-46H11.2, NLRP5, MYL2, SRIP3, TOX4P1, SAXO1, RP11-809N8.6, RP11-352E6.2,
RP11-425L10.1, CTB-162E12.1, CTC-470C15.1, RNASE13, SC22CB-1E7.1, CTB-152G17.4, RP1-169K13.3, PPP3R2, GALR3, NELL1, KLF18, NKD2, NPFF, IGHV3-42, RP11-463C8.4, PVRIG2P, AC087499.5, IGHVIV-44-1, SCDP1, LEFTY1, AHCYP8, XXBAC-BPG248L24.12, RP5-1061H20.3, AC009336.19, EIF4A1P7,
RP3-336K20__B.2, RP11-48O20.5, GAPDHP21, OR6A2, OTX1, AC087650.1, POM121L2, RP11-281J9.1, MTCO1P48, SMARCE1P2, SLC5A7, CTAGE10P, AL034550.1, RPL36AP51, BOD1P1, RP11-204K16.1, AC108039.1, RP11-201K10.3, CTC-435M10.3, CCDC116, POLD2P1, NT5CP1, RPS16P9, RP11-159J3.1, HPD,
PPIAP22, UNC5A, PTCD2P2, HOXD4, NLGN3, RP11-317N8.4, RP5-1057J7.1, ECRG4, RP11-459A10.1, NKX2-8, SPDYE19P, EIF4BP9, NOC2LP1, USP2, NDUFA3P1, CBFA2T3, RP11-192C21.1, PACSIN1, DENND10P1, SRP72P1, AC005014.5, KRT8P20, RP11-435P24.2, AC009065.1, MKRN4P,
KRT18P26, CTD-2410N18.5, KLF17P1, ITPKA, BTF3P8, BPIFB4, COX6A1P2, AC009299.5, RNF152P1, RP11-831H9.11, LA16C-306E5.1, MT-ND4, RP11-342F17.2, CTD-2192J16.24, NME4, LHCGR, MAFIP, GIP, INPP5J, PHB1P1, MEF2B, RP11-173E2.1, PCBP2P3, RP4-756H11.4, RWDD4P2,
C1QL4, RP11-108O10.8, RP11-1012A1.4, NICOL1, KIF12, BPIFA2, RP11-419C19.3, CTD-2518G19.1, LOC102723475, EIF4BP3, AC073310.4, MOGAT2, AC018755.16, ISL2, RP11-137L10.5, VDAC1P2, ABCC11, TPI1P3, MTND1P15, CTD-2616J11.11, PRR32, CTXN1, BGLAP, PRELID1P1, GAPDHP73
